Set: KYSE-410
Species: Homo sapiens
Database: Enrichr library DepMap WG CRISPR Screens Sanger CellLines 2019
Set type: genes whose CRISPR knockout reduces the fitness of a cancer cell line
Resource: https://depmap.org/

Genes (578):
ACAT2 ACIN1 ACLY ACTB ACTR3 ADAR ADAT3 ADGRL4 AHCY AIFM1 AIRIM ALG13 ANKMY2 ANLN ANP32B ARFRP1 ARHGAP11A ARHGEF5 ARHGEF7 ARID2 ARL1 ARPC2 ATAD5 ATL2 ATP5F1B
ATP5F1C ATP5PB ATP5PF ATP5PO ATP6V0E1 AZGP1 BAZ1B BCS1L BIRC6 BOLA3 BRAT1 BRD2 BTAF1 BTBD7 BTF3 BUD13 C12orf75 C19orf53 C1D C4BPA CALML6 CAP1 CASTOR3P CBX3 CCAR1
CCDC12 CCDC86 CCNB1 CCNC CCNL1 CD177 CD3D CDAN1 CDCA5 CDIN1 CDIPT CDK2 CDK4 CEP290 CFAP20 CFAP47 CFL1 CGAS CHORDC1 CIMIP1 CMC2 CNOT1 CNTNAP3B COG3 CORO6
COX19 COX20 COX6B1 COXFA4 CPSF4 CRIPTO CRLS1 CSTA CTDNEP1 CTPS1 CTU1 CTU2 CXXC1 CYCS CYFIP1 CYP2C9 CYP39A1 DCP2 DCPH1 DCTN4 DCUN1D5 DDA1 DDX3X DDX51 DDX55
DEFB103A DHPS DHX33 DIDO1 DIP2B DIS3 DNAAF10 DNAJA1 DNAJB6 DNAJC11 DNAJC9 DNM1L DPAGT1 DPCD DPY30 DRD5 DROSHA DYNC2H1 E2F3 E2F6 E4F1 EAF1 EAPP EDC4 EEF1G
EFHD2 EFR3A EIF1AY EIF2B1 EIF4G1 EIF4G2 ELOF1 ELP2 ELP5 ELP6 EMC7 ENO1 EPC1 ERBB2 ERCC6-PGBD3 ESCO2 EXOC5 EXOC7 EYS FAAP20 FAM133A FAM168A FAM185A FAM220A FAM25A
FAM91A1 FANCD2 FANCI FANCL FAR2 FCHO2 FDPS FDXR FMC1-LUC7L2 FNTB FOXK1 FOXM1 FUBP1 FXN GABPB1 GAPDH GAR1 GART GFER GFPT1 GLMN GMNN GOLGA6B GOLT1B GRB7
GRHL2 GRK2 GSAP GSTA5 GTF2H2 GTF2H3 GTF2IRD2B GTF3C3 GTF3C4 GTF3C5 GTPBP10 GTSE1 H2AC12 H2AC18 H2AC20 H2AC7 H2BC17 H2BC18 H2BC21 H3C11 H3C15 HAPLN2 HAPSTR1 HEPN1 HEXIM1
HIKESHI HNRNPA2B1 HNRNPM HSCB HSD17B12 HSP90B1 HSPA13 HSPD1 HUS1 HUWE1 ICE2 IDH3A IDI1 IFNL2 IGLON5 IMMT IMPDH2 ING3 INTS10 INTS12 INTS14 INTS15 INTS5 IQCB1 IREB2
ISCA1 ISCA2 ISY1-RAB43 ITM2B JTB JUNB KANSL1 KAT5 KCNH5 KDM1A KERA KIF20A KLF16 KLHL12 KPNA4 KRAS KRTAP10-9 KRTAP12-4 KRTAP19-6 KRTAP5-3 L3MBTL1 LAGE3 LCE2B LGALS7B LGALS9C
LIG4 LILRA6 LIN54 LLPH LMO7DN LOC101059918 LRRC28 LRRC37A3 LSM14A LTF LUC7L2 LYPLAL1 MAGED4B MARS2 MBTPS1 MBTPS2 MCM9 MCMBP MECOM MED1 MED12 MED23 MED26 MED8 METAP1
METAP1D METAP2 METTL15 METTL17 MIEN1 MIS18BP1 MIX23 MLST8 MMS19 MPHOSPH6 MPV17L2 MRE11 MRGBP MRPL16 MRPL17 MRPL18 MRPL20 MRPL23 MRPL24 MRPL27 MRPL28 MRPL35 MRPL37 MRPL39 MRPL41
MRPL43 MRPL45 MRPL55 MRPS18B MRPS34 MT1H MTO1 MTPAP MVD MYH9 MYO9B NAA25 NAA38 NACA NAE1 NARS2 NCKAP1 NCOA3 NDE1 NDOR1 NDUFAB1 NDUFB10 NFYB NHLRC2 NKTR
NME8 NMT1 NOC4L NOLC1 NOP53 NOP9 NOTCH2NLA NSMCE2 NSMCE3 NSMCE4A NUMA1 NUP35 NXF2 NXT1 OAF OGDH OIP5 OLA1 ORC5 OSBP OXA1L PAK2 PARL PARN PAXBP1
PCMTD1 PCNP PDCD5 PDE4DIP PDSS1 PELO PGK1 PIK3CA PLA2G10 PMVK POLE3 POLQ POLR1D POLR1E POLR2M POTEG POU5F1 PPARG PPP1R15B PPP2R3C PPP3R1 PPP4R2 PPP4R3A PPP6C PPP6R3
PRPF39 PSG11 PSG2 PSG6 PSMG1 PSMG2 PTDSS1 PTK2 PTMA PTPA PTPN12 QRSL1 RAB10 RAB6A RABGEF1 RAD51B RAD51D RAD52 RAD9A RANBP3 RBM28 RBMS1 RCOR1 RFC1 RFPL2
RFPL4A RFWD3 RGP1 RGPD2 RGS13 RIC1 RICTOR RIMBP3B RNASEK RNF168 RPAIN RPL10 RPL36AL RPN1 RPP25L RPUSD4 RRAGA RRAGC RRP36 RTCB RTEL1 RTRAF RUMY4 RWDD4 RXRA
S100A7A SART1 SASS6 SCAP SCGB1C1 SEC23B SEC63 SERBP1 SFSWAP SFTPA1 SGF29 SHLD1 SHLD2 SHOC2 SHQ1 SKP2 SLC25A5 SLC2A1 SLC30A9 SLC39A10 SLC3A2 SLC4A7 SLC7A1 SLC7A6 SLF1
SLIRP SLX4 SMARCA4 SMG7 SNAP23 SNRNP48 SNRPC SOD2 SRP14 SRPRB SRSF6 SSBP1 STAMBP STX4 STXBP3 SUCLA2 SUGT1 SUPT4H1 SURF6 SVBP SYNCRIP TACC3 TAF13 TAF1D TAF2
TAF5 TAF8 TAFAZZIN TAMM41 TBCE TBP TCEAL3 TCEAL9 TCP10L2 TELO2 TFAM TFAP4 TFB2M TFDP1 TGFBR1 THG1L THOC6 TIGD4 TIMM17A TIMM22 TIMM23 TIMM29 TIMM8A TIPRL TM2D2
TMEM167A TMEM242 TMEM54 TMSB15A TMX2 TNPO1 TOE1 TOR1AIP2 TP63 TPRKB TRIM29 TRIM37 TRIM49 TRIM61 TRIM74 TRMT11 TRMT6 TRNAU1AP TRPM7 TSEN54 TTC19 TTF1 TUBA3D TUBG2 TUFM
TYMS UAP1 UBA3 UBA6 UBE2H UBE2T UBE3D UFC1 UGT1A5 UNC119 UPK3BL1 UQCR11 UQCRC2 UQCRQ URM1 UTP3 VDAC2 VHL VMA21 VMA22 VPS13D VPS16 VPS52 VPS53 VTI1B
WAC WAPL WBP1 WDR48 WDR55 WDR7 WDR73 WDR74 XRCC2 XRCC3 XRN1 YME1L1 YY1 ZBED11 ZBTB41 ZCCHC7 ZCRB1 ZMAT2 ZNF143 ZNF404 ZNF431 ZNF549 ZNF559 ZNF593 ZNF705G
ZNHIT3 ZNHIT6 ZRSR2
